Organism: Homo sapiens
Source: Enrichr library Rummagene kinases
Set type: gene sets mined from supplementary tables of open-access papers
Resource: https://rummagene.com/

Genes (24):
- SKIC3 (SKI3 subunit of superkiller complex)
- ST13 (ST13 Hsp70 interacting protein)
- ST13P4 (ST13, Hsp70 interacting protein pseudogene 4)
- ST13P5 (ST13, Hsp70 interacting protein pseudogene 5)
- STAG2 (STAG2 cohesin complex component)
- STK4 (serine/threonine kinase 4)
- STUB1 (STIP1 homology and U-box containing protein 1)
- SYAP1 (synapse associated protein 1)
- TBC1D9B (TBC1 domain family member 9B)
- TMEM263 (transmembrane protein 263)
- TRIO (trio Rho guanine nucleotide exchange factor)
- TUBGCP2 (tubulin gamma complex component 2)
- UBE4B (ubiquitination factor E4B)
- USO1 (USO1 vesicle transport factor)
- USP25 (ubiquitin specific peptidase 25)
- USP47 (ubiquitin specific peptidase 47)
- USP5 (ubiquitin specific peptidase 5)
- USP9X (ubiquitin specific peptidase 9 X-linked)
- UVRAG (UV radiation resistance associated)
- VMA21 (vacuolar ATPase assembly factor VMA21)
- VPS53 (VPS53 subunit of GARP complex)
- WDR70 (WD repeat domain 70)
- WNK1 (WNK lysine deficient protein kinase 1)
- YAP1 (Yes1 associated transcriptional regulator)

Set: PMC6126690-oncotarget-09-32448-s003.docx-3-SRPK2 SRPK2
Study: PMC6126690
